Liposarcoma
Homo sapiens, Enrichr library Rare Diseases GeneRIF ARCHS4 Predictions

Set type: genes associated with a disease
Resource: https://www.ncbi.nlm.nih.gov/gene/about-generif

Genes (200):
ABCC1, ABL1, ACIN1, ACTN1, ACTN4, ADAM15, ADIPOR2, AKT1, AKT1S1, ANAPC2, ANKRD52, AP3D1, APH1A, ARFGAP1, ARHGAP35, ARHGEF11, ATN1, ATXN2L, ATXN7L3, BAG6, BCAR1, BCL9L, BLTP2, BSG, CAD,
CALR, CAPNS1, CARM1, CCAR2, CDC42BPB, CENPB, CERS2, CHD4, CHERP, CLPTM1, CLTC, CLUH, CNOT1, CNOT12, CNOT3, CPSF7, CRTAP, CTNNA1, CTNND1, DAG1, DDB1, DDX42, DHX37, DLST, DVL3,
EEF2, EIF3B, EIF4G1, EIF4H, ERF, FAM168B, FBXL19, FKBP10, FLII, FLNA, FUBP3, GALNT2, GANAB, GATAD2A, GCN1, GNB1, GPR107, GTF3C1, HCFC1, HDGF, HDLBP, HIRA, HNRNPL, HNRNPUL1, HUWE1,
HYOU1, ICMT, ILF3, INCENP, INF2, INPPL1, INTS1, IPO7, IRAK1, KDM5C, KHSRP, KIFC1, KIRREL1, KPNB1, LAMB2, LAMC1, LAMP1, LARP1, LMNA, LMNB1, LMNB2, LONP1, LRP5, LRRC59, LZTS2,
MGAT4B, MINK1, MLEC, MOGS, MPRIP, MTA1, MYBBP1A, MYH9, MYO1C, NACC1, NCOR2, NDST1, NECTIN2, NELFB, NFE2L1, NIBAN2, NOMO1, NOP9, NPLOC4, NUMA1, P4HB, PCNX3, PDIA4, PES1, PHRF1,
PIEZO1, PIP5K1A, PKM, PLCB3, PLXNB2, POLR2A, POM121, PRKCSH, PRPF19, PRPF8, PRRC2A, PRRC2B, PSMD3, PTBP1, PTPA, PTPN11, PTPN23, RAB35, RAD23B, RANGAP1, RCC2, RRBP1, SBF1, SCAF1, SCRIB,
SDF4, SEC16A, SEC61A1, SELENON, SENP3, SEPTIN9, SERPINH1, SHC1, SKI, SLC12A4, SLC1A5, SLC39A7, SLC4A2, SLC7A1, SMARCD1, SMG5, SMPD4, SND1, SNX33, SPINDOC, SRCAP, SREBF2, SRRM2, SSRP1, STRN4,
SUPT5H, SUPT6H, SURF4, SZRD1, TAF15, TAOK2, TBC1D9B, TMEM63B, TPM4, TRAF7, TRIM28, TRRAP, U2AF2, UBA1, UBE2Z, UBE3C, UBR4, UBTF, UPF1, USP5, VARS1, VCP, YKT6, ZC3H7B, ZDHHC5
